Gene group: BPI fold containing (BPIF)
Species: Homo sapiens
Database: HGNC gene groups
Description: References: PMID:21787333.
Identifier: HGNC group 456

Members (16):
BPI, BPIFA1, BPIFA2, BPIFA3, BPIFA4P, BPIFB1, BPIFB2, BPIFB3, BPIFB4, BPIFB5P, BPIFB6, BPIFB9P, BPIFC, CETP, LBP, PLTP
